MIR17 (Homo sapiens): relations recorded in curated interaction databases

MIR17 interacts with AIMP1 (BioGRID) [PMID 28431233]; APOBEC3B (BioGRID) [PMID 28431233]; ATF1 (BioGRID) [PMID 28431233]; ATXN2L (BioGRID) [PMID 28431233]; C1QBP (BioGRID) [PMID 28431233]; CELF1 (BioGRID) [PMID 28431233]; CPSF6 (BioGRID) [PMID 28431233]; CPSF7 (BioGRID) [PMID 28431233]; CRTAP (BioGRID) [PMID 28431233]; DARS1 (BioGRID) [PMID 28431233]; DDX1 (BioGRID) [PMID 28431233]; DDX21 (BioGRID) [PMID 28431233]; DDX3X (BioGRID) [PMID 28431233]; DHX36 (BioGRID) [PMID 28431233]; DHX37 (BioGRID) [PMID 28431233]; EIF2AK2 (BioGRID) [PMID 28431233]; EPRS1 (BioGRID) [PMID 28431233]; ERAL1 (BioGRID) [PMID 28431233]; FAM98A (BioGRID) [PMID 28431233]; FUS (BioGRID) [PMID 28431233]; G3BP2 (BioGRID) [PMID 28431233]; HARS2 (BioGRID) [PMID 28431233]; HNRNPA0 (BioGRID) [PMID 28431233]; HNRNPA1 (BioGRID) [PMID 28431233]; HNRNPA2B1 (BioGRID) [PMID 28431233].
MIR17 interacts with HNRNPA3 (BioGRID) [PMID 28431233]; HNRNPF (BioGRID) [PMID 28431233]; HNRNPH1 (BioGRID) [PMID 28431233]; HNRNPH2 (BioGRID) [PMID 28431233]; HNRNPH3 (BioGRID) [PMID 28431233]; HNRNPK (BioGRID) [PMID 28431233]; HNRNPL (BioGRID) [PMID 28431233]; HNRNPM (BioGRID) [PMID 28431233]; HNRNPR (BioGRID) [PMID 28431233]; IARS1 (BioGRID) [PMID 28431233]; IGF2BP1 (BioGRID) [PMID 28431233]; IGF2BP2 (BioGRID) [PMID 28431233]; IGF2BP3 (BioGRID) [PMID 28431233]; KNOP1 (BioGRID) [PMID 28431233]; LARP7 (BioGRID) [PMID 28431233]; LARS1 (BioGRID) [PMID 28431233]; LIN28A (BioGRID) [PMID 28431233]; LRPPRC (BioGRID) [PMID 28431233]; MARS1 (BioGRID) [PMID 28431233]; MATR3 (BioGRID) [PMID 28431233]; MSI2 (BioGRID) [PMID 28431233]; MYEF2 (BioGRID) [PMID 28431233]; NOL6 (BioGRID) [PMID 28431233]; NONO (BioGRID) [PMID 28431233]; NUDT21 (BioGRID) [PMID 28431233].
MIR17 interacts with NUFIP2 (BioGRID) [PMID 28431233]; PDCD11 (BioGRID) [PMID 28431233]; PLOD1 (BioGRID) [PMID 28431233]; PRMT1 (BioGRID) [PMID 28431233]; PTBP1 (BioGRID) [PMID 28431233]; PTBP3 (BioGRID) [PMID 28431233]; PUM1 (BioGRID) [PMID 28431233]; PUM2 (BioGRID) [PMID 28431233]; PURA (BioGRID) [PMID 28431233]; QARS1 (BioGRID) [PMID 28431233]; RARS1 (BioGRID) [PMID 28431233]; RBFOX2 (BioGRID) [PMID 28431233]; RBM14 (BioGRID) [PMID 28431233]; RBM14-RBM4 (BioGRID) [PMID 28431233]; RBM4 (BioGRID) [PMID 28431233]; RTCA (BioGRID) [PMID 28431233]; RTCB (BioGRID) [PMID 28431233]; SF3B1 (BioGRID) [PMID 28431233]; SF3B2 (BioGRID) [PMID 28431233]; SF3B3 (BioGRID) [PMID 28431233]; SF3B4 (BioGRID) [PMID 28431233]; SFPQ (BioGRID) [PMID 28431233]; SUGP2 (BioGRID) [PMID 28431233]; SYMPK (BioGRID) [PMID 28431233]; SYNCRIP (BioGRID) [PMID 28431233].
MIR17 interacts with TAF15 (BioGRID) [PMID 28431233]; TRA2A (BioGRID) [PMID 28431233]; TRA2B (BioGRID) [PMID 28431233]; TRMT1L (BioGRID) [PMID 28431233]; UPF1 (BioGRID) [PMID 28431233]; USP36 (BioGRID) [PMID 28431233]; UTP20 (BioGRID) [PMID 28431233]; YBX1 (BioGRID) [PMID 28431233]; YBX2 (BioGRID) [PMID 28431233]; YBX3 (BioGRID) [PMID 28431233]; ZNF346 (BioGRID) [PMID 28431233].